Organism: Gallus gallus
Source: miRDB v6.0
Method: targets predicted by MirTarget, scored from 50 to 100; a score above 80 is most likely real

Predicted targets, score 80 to 90 (41):
- LIMK1 (LIM domain kinase 1)
- NCAM2 (neural cell adhesion molecule 2)
- BCL7A (BAF chromatin remodeling complex subunit BCL7A)
- ARHGEF5 (Rho guanine nucleotide exchange factor 5)
- KLHL4 (kelch like family member 4)
- OGFR (opioid growth factor receptor)
- GALNT11 (polypeptide N-acetylgalactosaminyltransferase 11)
- TOB1 (transducer of ERBB2, 1)
- CAND1 (cullin associated and neddylation dissociated 1)
- ZNF644 (zinc finger protein 644)
- ACER2 (alkaline ceramidase 2)
- GPR22 (G protein-coupled receptor 22)
- WNK1 (WNK lysine deficient protein kinase 1)
- KLF6 (Kruppel like factor 6)
- HIVEP3 (HIVEP zinc finger 3)
- GABRG1 (gamma-aminobutyric acid type A receptor gamma1 subunit)
- PLK4 (polo like kinase 4)
- PCDH10 (protocadherin 10)
- FAM210B (family with sequence similarity 210 member B)
- C6orf132 (chromosome 6 open reading frame 132)
- RAB3IP (RAB3A interacting protein)
- KIF27 (kinesin family member 27)
- MUC27 (mucin 27, cell surface associated)
- HNRNPR (heterogeneous nuclear ribonucleoprotein R)
- KLF7 (Kruppel like factor 7)
- PPM1E (protein phosphatase, Mg2+/Mn2+ dependent 1E)
- AFF3 (AF4/FMR2 family member 3)
- KCNG4 (potassium voltage-gated channel modifier subfamily G member 4)
- SPON2 (spondin 2)
- RAB1B (RAB1B, member RAS oncogene family)
- GOSR1 (golgi SNAP receptor complex member 1)
- LRIG1 (leucine rich repeats and immunoglobulin like domains 1)
- ACSL1 (acyl-CoA synthetase long-chain family member 1)
- STYK1 (serine/threonine/tyrosine kinase 1)
- COL9A2 (collagen type IX alpha 2 chain)
- ANGPTL2 (angiopoietin-like 2)
- SALL4 (spalt like transcription factor 4)
- CD82 (CD82 molecule)
- CACNA2D2 (calcium voltage-gated channel auxiliary subunit alpha2delta 2)
- BOLL (boule homolog, RNA binding protein)
- BLOC1S5 (biogenesis of lysosomal organelles complex 1 subunit 5)

Predicted targets, score 90 to 100 (21):
EIF4ENIF1, GAL3ST1, LNPEP, FYB1, PPIL6, C6orf62, SELENOP1, TSPAN8, PLPPR5, CNKSR3, GABPB1, YTHDC2, SP3, FAM185A, CDCA7L, MIER3, REST, UBR3, COL8A1, ARID4A, CHD7

Transcript models since retired from RefSeq, score 80 or more (40):
- XM_015284251
- XM_015290667
- XM_015277337
- XM_015290672
- XM_001233227
- XM_015290680
- XM_015282903
- XM_015290674
- XM_015290668
- XM_015290670
- XM_015277581
- XM_015297573
- XM_015277342
- XM_015293823
- XM_015292954
- XM_015294293
- XM_015290684
- XM_015278664
- XM_015296417
- XM_015290673
- XM_015280478
- XM_015284265
- XM_015284266
- XM_004945565
- XM_015290678
- XM_015284267
- XM_015290742
- XM_015290677
- XM_015287500
- XM_015281234
- XM_413970
- XM_015277341
- XM_015280479
- XM_015289655
- XM_015290666
- XM_015292788
- XM_421290
- XM_015290669
- XM_015290681
- XM_015290671

microRNA: gga-miR-200a-5p
